Phenotype: Thyroid cyst
Species: Homo sapiens
Database: Human Phenotype Ontology gene annotations
Description: A fluid-filled sac or cavity that develops due to fluid accumulation within the thyroid tissue.
Identifier: HP:6000853
Parent terms: is a Abnormal thyroid morphology

Genes with this phenotype in their diseases (2):
- PRDM10 (PR/SET domain 10): Birt-Hogg-Dubé syndrome (ORPHA:122, occasional)
- FLCN (folliculin): Birt-Hogg-Dubé syndrome (ORPHA:122, occasional)
